Organism: Homo sapiens
Source: Enrichr library Rummagene signatures
Set type: gene sets mined from supplementary tables of open-access papers
Resource: https://rummagene.com/

Labelled down (200):
BCL6, CTIF, CTNND1, CTSC, DAGLA, DDX27, DDX43, DDX6, DELE1, DENND2B, E2F1, EDEM2, EEF2K, EIF2AK4, ENGASE, ERF, EXOSC5, FBLN5, FBP1, FDXR, FYRD1, FZD2, GAK, GET4, GOLIM4,
GPRC5C, GSTM1, GSTM5, H1-0, H1-2, HAMP, HCFC1, HIRA, HMGXB3, HNRNPUL1, IL17RE, INPPL1, INTS1, IRAK1, ITPKA, JAG2, JOSD1, KCNMB3, KDM2A, KHSRP, KLC4, LANCL2, LTBR, MAGOH, MAP2K3,
MAPK7, MAPKAPK3, MBD2, MBD6, MCM3AP, MCM7, MED25, MEN1, MGLL, MIDN, MLLT1, MMACHC, MPP7, MRI1, MRPS16, MRTFA, MTG1, MTR, MYBBP1A, NAA60, NACC1, NADK, NCAPD2, NCOA2, NDST1,
NEK3, NET1, NME1-NME2, NME2, NME2P1, NOXA1, NPAS2, NUP85, OR2A4, OR2A7, ORC1, ORMDL3, OSBPL7, OTC, OTUD7B, PABPC4, PARP10, PBX1, PCSK7, PDCD11, PGAP3, PHRF1, PIGO, PIP5K1C, PLEC,
PMM2, POLD1, POLR2A, POLR2H, POLR3H, PORCN, PPRC1, PRKDC, PROSER1, PTK2B, PTPA, RABEP2, RANBP10, RAPGEF1, RASL11A, RB1CC1, RBPJ, RFT1, RLIM, RNF144A, RNF167, RPL39, RPS2, RPS6KB2, SAMHD1,
SARS2, SBF1, SCRIB, SCYL1, SEC24B, SEMA4B, SEMA4G, SH3BP5L, SLC22A10, SLC22A25, SLC22A9, SLC25A15, SLC25A16, SLC25A19, SLC2A8, SLC31A1, SLC35E1, SLC39A7, SLC4A2, SMPDL3B, SP1, SPAG17, SPAG9, SPRED2, SPRY1,
SPTY2D1, STIM1, STX5, SULT1A1, SULT1A2, SULT1A3, SULT1A4, SYVN1, TAF1C, TAF1D, TBC1D13, TBCD, TCERG1, TFE3, TICAM1, TMEM129, TMEM134, TMEM223, TOMM40, TP53I11, TRABD, TRIB2, TRIM8, TTC23, TTC38,
TTLL5, UBXN8, ULBP1, ULBP2, ULBP3, UTP14A, UTP14C, VARS2, VHL, WDR93, WIPF2, ZBTB16, ZBTB7A, ZFAND3, ZFHX3, ZMIZ2, ZNF213, ZNF326, ZNF384, ZNF444, ZNF609, ZNF629, ZNF664, ZNF710, ZNF768

Set: PMC6547541-13059 2019 1713 MOESM2 ESM.xlsx-Clo DN-Unnamed 23
Study: PMC6547541
